microRNA set: ARHGDIA
Species: Homo sapiens
Database: miEAA, miRTarBase mature

microRNAs (141):
hsa-miR-1236-5p, hsa-miR-1273h-3p, hsa-miR-1275, hsa-miR-1293, hsa-miR-1343-3p, hsa-miR-151a-5p, hsa-miR-151b, hsa-miR-1538, hsa-miR-15a-5p, hsa-miR-15b-5p, hsa-miR-16-5p, hsa-miR-181a-3p, hsa-miR-183-5p, hsa-miR-184, hsa-miR-1908-5p, hsa-miR-1910-3p, hsa-miR-195-5p, hsa-miR-200b-3p, hsa-miR-200c-3p, hsa-miR-211-3p, hsa-miR-221-5p, hsa-miR-2467-5p, hsa-miR-298, hsa-miR-3064-5p, hsa-miR-3166,
hsa-miR-3183, hsa-miR-3188, hsa-miR-328-5p, hsa-miR-330-5p, hsa-miR-361-3p, hsa-miR-3612, hsa-miR-3652, hsa-miR-3677-3p, hsa-miR-375-3p, hsa-miR-3912-5p, hsa-miR-3937, hsa-miR-3975, hsa-miR-423-5p, hsa-miR-424-5p, hsa-miR-4265, hsa-miR-4270, hsa-miR-4283, hsa-miR-429, hsa-miR-4296, hsa-miR-4316, hsa-miR-4322, hsa-miR-4326, hsa-miR-4430, hsa-miR-4435, hsa-miR-4437,
hsa-miR-4441, hsa-miR-4455, hsa-miR-4483, hsa-miR-4493, hsa-miR-4505, hsa-miR-4508, hsa-miR-4514, hsa-miR-4524a-3p, hsa-miR-4524b-3p, hsa-miR-4525, hsa-miR-4651, hsa-miR-4653-3p, hsa-miR-4665-5p, hsa-miR-4674, hsa-miR-4688, hsa-miR-4692, hsa-miR-4695-5p, hsa-miR-4721, hsa-miR-4723-3p, hsa-miR-4729, hsa-miR-4745-3p, hsa-miR-4747-5p, hsa-miR-4755-3p, hsa-miR-4757-5p, hsa-miR-4763-5p,
hsa-miR-4765, hsa-miR-4768-3p, hsa-miR-4771, hsa-miR-4783-3p, hsa-miR-4787-5p, hsa-miR-484, hsa-miR-485-5p, hsa-miR-497-5p, hsa-miR-5010-5p, hsa-miR-5088-5p, hsa-miR-5196-5p, hsa-miR-5589-5p, hsa-miR-5787, hsa-miR-608, hsa-miR-625-5p, hsa-miR-635, hsa-miR-637, hsa-miR-650, hsa-miR-6504-5p, hsa-miR-6510-5p, hsa-miR-6511a-5p, hsa-miR-661, hsa-miR-663a, hsa-miR-6739-3p, hsa-miR-6743-5p,
hsa-miR-6744-3p, hsa-miR-6747-5p, hsa-miR-6751-5p, hsa-miR-6752-5p, hsa-miR-6754-5p, hsa-miR-6761-5p, hsa-miR-6768-5p, hsa-miR-6769b-3p, hsa-miR-6774-5p, hsa-miR-6783-3p, hsa-miR-6787-5p, hsa-miR-6795-5p, hsa-miR-6801-5p, hsa-miR-6803-5p, hsa-miR-6838-5p, hsa-miR-6842-3p, hsa-miR-6842-5p, hsa-miR-6845-3p, hsa-miR-6847-3p, hsa-miR-6852-5p, hsa-miR-6866-5p, hsa-miR-6884-5p, hsa-miR-6885-5p, hsa-miR-6887-5p, hsa-miR-6894-5p,
hsa-miR-7109-5p, hsa-miR-7110-3p, hsa-miR-7110-5p, hsa-miR-7154-3p, hsa-miR-744-5p, hsa-miR-765, hsa-miR-766-5p, hsa-miR-8068, hsa-miR-8073, hsa-miR-877-3p, hsa-miR-877-5p, hsa-miR-891a-3p, hsa-miR-891a-5p, hsa-miR-92a-3p, hsa-miR-95-5p, hsa-miR-9500
